GO term: nicotinic acid riboside hydrolase activity
Species: Saccharomyces cerevisiae S288C
Database: Gene Ontology annotations
Description: Catalysis of the reaction: nicotinic acid riboside + H2O = nicotinic acid + D-ribose.
Identifier: GO:0070636
Synonyms: D-ribosylnicotinate hydrolase activity; D-ribosylnicotinic acid hydrolase activity; nicotinate ribonucleoside hydrolase activity; nicotinate riboside hydrolase activity; nicotinic acid ribonucleoside hydrolase activity
Parent terms: is a hydrolase activity, hydrolyzing N-glycosyl compounds
Aspect: molecular function
Evidence codes: IDA direct assay

Genes annotated directly (1):
- URH1 (trifunctional uridine nucleosidase/nicotinamide riboside hydrolase/nicotinic acid riboside hydrolase): enables, IDA PMID:19001417
